# cilium movement

Organism: Danio rerio
Source: Gene Ontology annotations
Aspect: biological process
Evidence codes: IBA biological aspect of ancestor; IEA electronic annotation; IGI genetic interaction; IMP mutant phenotype; ISS sequence or structural similarity

The directed, self-propelled movement of a cilium.

Genes annotated directly (29):
- afg1lb (AFG1 like ATPase b): acts upstream of or within, IMP PMID:25139857
- aftphb (aftiphilin b): acts upstream of or within, IMP PMID:25139857
- ak9 (adenylate kinase 9): acts upstream of or within, IMP PMID:25139857
- arhgef18b (Rho/Rac guanine nucleotide exchange factor 18b): acts upstream of or within, IMP PMID:25139857
- ccdc40 (coiled-coil domain 40 molecular ruler complex subunit): acts upstream of or within, IMP PMID:21131974 | involved in, IMP PMID:21131974
- ccdc57 (coiled-coil domain containing 57): acts upstream of or within, IMP PMID:36862758
- cfap206 (cilia and flagella associated protein 206): involved in, ISS
- cfap53 (cilia and flagella associated protein 53): acts upstream of or within, IMP PMID:25504577 | involved in, IMP PMID:26531781; ISS
- clxn (calaxin): involved in, IMP PMID:31240264; ISS
- cyb5d1 (cytochrome b5 domain containing 1): acts upstream of or within, IMP PMID:33875586 | involved in, IBA
- dnah10 (dynein axonemal heavy chain 10): acts upstream of or within, IMP PMID:34915022
- dnai2b (dynein, axonemal, intermediate chain 2b): involved in, IBA
- dnai4 (dynein axonemal intermediate chain 4): acts upstream of or within, IMP PMID:30060180 | involved in, IBA
- kcnip1a (potassium voltage-gated channel interacting protein 1a): acts upstream of or within, IMP PMID:25139857
- nme5 (NME/NM23 family member 5): involved in, IMP PMID:32185794; IBA
- ocrl (OCRL inositol polyphosphate-5-phosphatase): acts upstream of or within, IMP PMID:22228094
- odad3 (outer dynein arm docking complex subunit 3): acts upstream of or within, IMP PMID:24067530 | involved in, IMP PMID:25192045; IEA; IBA
- odad4 (outer dynein arm docking complex subunit 4): involved in, ISS
- pierce1 (piercer of microtubule wall 1): involved in, ISS
- rsph4a (radial spoke head component 4A): involved in, IBA
- rsph9 (radial spoke head component 9): acts upstream of or within, IMP PMID:27687975 | involved in, IMP PMID:19200523
- spa17 (sperm autoantigenic protein 17): acts upstream of or within, IMP PMID:25139857
- tmc5 (transmembrane channel like 5): acts upstream of or within, IMP PMID:25139857
- tmem67 (transmembrane protein 67): acts upstream of or within, IMP PMID:23393159
- tp53bp2b (tumor protein p53 binding protein, 2b): acts upstream of or within, IMP PMID:25139857
- ttc29 (tetratricopeptide repeat domain 29): involved in, IBA
- ttll3 (tubulin tyrosine ligase-like family, member 3): acts upstream of or within, IGI with ZFIN:ZDB-MRPHLNO-110628-6, ZFIN:ZDB-MRPHLNO-110628-7 PMID:21262966
- ttll6 (tubulin tyrosine ligase-like family, member 6): acts upstream of or within, IGI with ZFIN:ZDB-MRPHLNO-110628-6, ZFIN:ZDB-MRPHLNO-110628-7 PMID:21262966
- zbbx (zinc finger, B-box domain containing): acts upstream of or within, IMP PMID:25139857

Genes annotated directly: involved in, IEA (4):
- ccdc39 (coiled-coil domain 39 molecular ruler complex subunit)
- cfap221 (cilia and flagella associated protein 221)
- cfap43 (cilia and flagella associated protein 43)
- dnah1 (dynein, axonemal, heavy chain 1)

Further genes annotated to more specific terms (54):
trpv1, ippk, dnah9, gle1, ift54, arhgef11, cfap61, mettl3, cfap68, mcamb, efhb, tekt4, yif1b, ift57, ropn1l, tpgs1, cep131, lrrc23, ttll1, tekt1, rfx3, armc2, ttc21a, cfap20, meig1,
cfap107, poc1b, drc9, cfap157, ofd1, spag8, tmem218, dnaaf11, myo1d, iqub, dnah12, ttc12, cfap65, drc4, dnah6, ruvbl1, dnaaf2, drc7, dnah3, cfap46, dnah9l, dzip1, cep70, rpgrb, tekt3,
ruvbl2, ift88, cfap298, foxj1a

Identifier: GO:0003341
Synonyms: microtubule-based flagellum movement
Parent terms: is a microtubule-based movement
Child terms with annotated genes: epithelial cilium movement involved in extracellular fluid movement (31); cilium movement involved in cell motility (39)
